# glandular epithelial cell maturation (GO:0002071)

Organism: Rattus norvegicus
Source: miEAA, GO Annotations indirect mature

microRNAs (2):
rno-miR-206-3p, rno-miR-433-3p
